Organism: Homo sapiens
Source: Harmonizome dataset NURSA Protein-Protein Interactions
Set type: interacting protein
Association: protein-protein associations by co-occurrence of proteins in complexes recovered using IP-MS
Measurement: protein complex by immuno-precipitation followed by mass spectrometry

Genes (6):
- PDHB (pyruvate dehydrogenase E1 subunit beta)
- OGDH (oxoglutarate dehydrogenase)
- DLD (dihydrolipoamide dehydrogenase)
- OGDHL (oxoglutarate dehydrogenase L)
- DLAT (dihydrolipoamide S-acetyltransferase)
- KGD4 (alpha-ketoglutarate dehydrogenase subunit 4)

Gene set: PDHA1
pyruvate dehydrogenase (lipoamide) alpha 1. The pyruvate dehydrogenase (PDH) complex is a nuclear-encoded mitochondrial multienzyme complex that catalyzes the overall conversion of pyruvate to acetyl-CoA and CO(2), and provides the primary link between glycolysis and the tricarboxylic acid (TCA) cycle. The PDH complex is composed of multiple copies of three enzymatic components: pyruvate dehydrogenase (E1), dihydrolipoamide acetyltransferase (E2) and lipoamide dehydrogenase (E3). The E1 enzyme is a heterotetramer of two alpha and two beta subunits. This gene encodes the E1 alpha 1 subunit containing the E1 active site, and plays a key role in the function of the PDH complex. Mutations in this gene are associated with pyruvate dehydrogenase E1-alpha deficiency and X-linked Leigh syndrome. Alternatively spliced transcript variants encoding different isoforms have been found for this gene.[provided by RefSeq, Mar 2010] (NCBI Entrez Gene Database, 5160)
Link: http://www.ncbi.nlm.nih.gov/gene/5160
